GO term: regulation of protein stability
Species: Saccharomyces cerevisiae S288C
Database: Gene Ontology annotations
Description: Any process that affects the structure and integrity of a protein, altering the likelihood of its degradation or aggregation.
Identifier: GO:0031647
Parent terms: is a regulation of biological quality
Child terms with annotated genes: protein destabilization (2); protein stabilization (33)
Aspect: biological process
Evidence codes: IBA biological aspect of ancestor; IGI genetic interaction; IMP mutant phenotype

Genes annotated directly (4):
- PCL5 (Pcl5p): involved in, IMP PMID:12101234
- PCL7 (Pcl7p): involved in, IMP PMID:16611745
- PHO85 (cyclin-dependent serine/threonine-protein kinase PHO85): involved in, IMP PMID:16508019; IGI with PCL5 PMID:16611745; IGI with PCL7 PMID:16611745
- PIB1 (phosphatidylinositol-3-phosphate-binding ubiquitin-protein ligase): involved in, IMP PMID:31604822

Genes annotated directly: involved in, IBA (15):
DOA4, UBP9, UBP13, UBP15, UBP10, UBP3, UBP14, UBP5, UBP7, UBP11, UBP2, UBP12, UBP8, UBP16, UBP1

Further genes annotated to more specific terms (34):
TTI1 HSP82 PCI8 SSC1 PIH1 RVB2 HSP60 PEX19 TTI2 TSA1 MSS51 MRC1 COA3 TAH1 COX14 HSP78 ICP55 TSA2 ARG82 RVB1 PUF6 ZIM17 CBP6 PHB2 OCT1
HSC82 CDC37 SOD1 REP2 CBP3 TEL2 SSN3 PHB1 ASA1
